# Meibomian gland hypoplasia

Organism: Mus musculus
Source: Mouse Genome Informatics, Mammalian Phenotype annotations of single-gene genotypes

decrease in the number of normal cells in normal arrangement in the Meibomian gland, typically resulting in decreased size

Genes whose perturbation gives this phenotype (2):
- Twist2 (twist basic helix-loop-helix transcription factor 2): Twist2<tm1(cre)Dor>/Twist2<tm1(cre)Dor> PMID:20691403
- Tgfa (transforming growth factor alpha): Tgfa<tm1Unc>/Tgfa<tm1Unc> PMID:8477445

Identifier: MP:0013389
Synonyms: hypoplastic meibomian gland; hypoplastic tarsal gland; tarsal gland hypoplasia
Parent terms: is a sebaceous gland hypoplasia; is a small Meibomian gland
